Organism: Mus musculus
Source: Mouse Genome Informatics, Mammalian Phenotype annotations of single-gene genotypes

Genes whose perturbation gives this phenotype (4):
- Gpr39 (G protein-coupled receptor 39): Gpr39<tm1Lex>/Gpr39<tm1Lex> PMID:17030183
- Lasp1 (LIM and SH3 protein 1): Lasp1<tm1Chew>/Lasp1<tm1Chew> PMID:18483181
- Tff2 (trefoil factor 2 (spasmolytic protein 1)): Tff2<tm1Tcw>/Tff2<tm1Tcw> PMID:11805131
- Trp73 (transformation related protein 73): Trp73<tm1Fmc>/Trp73<tm1Fmc> PMID:10716451

Phenotype: excessive digestive secretion
increase in the production and/or release of a physiologically active substance (usually but not exclusively in liquid form) from a cell or a gland of the digestive system
Identifier: MP:0000503
Parent terms: is a abnormal digestive secretion
